Organism: Homo sapiens
Source: Harmonizome dataset COSMIC Cell Line Gene Mutation Profiles
Set type: cell line
Association: gene-cell line associations by mutation of gene in cell line
Measurement: gene mutation by data aggregation

Genes (499):
A1CF, ABCA2, ABCC10, ABHD16A, ABI3BP, ACTG2, ADAMTS12, ADCK1, AFG2B, AJUBA, AKAP9, ALDH9A1, ANGEL1, ANKRD45, ANO6, AOC3, AP4S1, APLP2, AQR, ARHGAP23, ARHGEF12, ARHGEF9, ARL16, ASB17, ASB8,
ASCC3, ASIC4, ATG2B, ATM, ATP2B2, ATP6V0A1, ATP8B2, BCL7B, BEND7, BMAL2, BMP1, BMP15, BOLA1, BRCA2, C7, C8A, CAMKV, CAP2, CAPN5, CAPRIN1, CCDC144A, CCDC144BP, CCDC18, CCDC191, CCNE2,
CCPG1, CCT8L2, CDC6, CDH7, CDK12, CDKL5, CELA2A, CEMIP, CEMIP2, CFB, CHD7, CHGA, CHPF2, CIITA, CIP2A, CLIP3, CLP1, CLPX, CLRN1, CNIH2, CNOT12, COL5A2, COL6A1, COL7A1, CPAMD8,
CPD, CRB2, CREB3L4, CRTC2, CTNND2, CTR9, CYFIP1, CYP2A13, DACT3, DCDC1, DDB2, DDR2, DDX23, DDX56, DGCR6L, DHX30, DHX57, DNAAF1, DNAH11, DNAH14, DNAJC17, DOCK10, DOCK3, DOCK9, DOP1A,
DPAGT1, DTNB, DUOXA1, E2F6, E4F1, ECI2, EDEM3, EEF1D, EEF2K, EEIG2, ENTHD1, ENTPD8, EPC2, EPHA8, EPHB3, EREG, ESF1, ESRRB, ESS2, EVL, F2RL1, F5, FAM135B, FAM178B, FASN,
FASTKD1, FEZF1, FGD3, FGF5, FIG4, FKBP15, FLCN, FLOT1, FOXP4, FPR3, FRAS1, FREM1, FRG1, FSD2, FUT6, GAB4, GALNT13, GALNT17, GBP7, GCN1, GNAO1, GNB1L, GNE, GOLGA6L2, GON4L,
GPAT2, GPATCH8, GRIA4, GRIK4, GRIPAP1, GSDMD, GYPB, H2AC15, H2AC17, H3-3A, H3-7, HAPLN2, HCLS1, HDAC11, HEATR1, HIF1A, HIRA, HLA-DRB1, HNF4A, HNRNPCL1, HSD17B6, HUWE1, ICE2, IGF2R, IGFN1,
IL12B, IQCJ, IQCJ-SCHIP1, IQCK, IRS1, ISLR, ITGA2, ITM2A, ITSN2, IZUMO3, JMY, KCNA3, KCNA4, KCNA5, KCNH8, KCNIP1, KIAA0586, KIAA0753, KIAA1671, KIF21A, KIF24, KIF27, KLHDC7B, KLHL12, KLHL32,
KLHL36, KMT2D, KNL1, KRTAP5-10, KRTAP5-5, LAMA1, LAMA3, LEMD2, LENG8, LGSN, LIG1, LOXHD1, LPA, LPIN2, LPO, LRCH2, LRPPRC, LRRC71, LRRIQ1, LRRK1, LRRK2, LYST, MACF1, MAN1B1, MAP2K7,
MCAM, MCCC2, MDN1, METTL9, MGA, MIA3, MICAL1, MLH3, MLLT6, MMS19, MOGS, MRPL45, MRPS28, MS4A8, MSH2, MTARC2, MTERF1, MTMR10, MTMR9, MUC17, MVP, MYH4, MYH6, MYL7, MYLK,
MYO15A, MYO1E, MYO1G, MYOCD, MYOG, NAGA, NALCN, NANS, NAV1, NBPF12, NCAPD3, NCKAP5L, NDST1, NEB, NGFR, NHLRC1, NIBAN1, NID2, NLRP5, NOTCH4, NPAT, NPY5R, NRCAM, NUCB1, NUFIP1,
NYNRIN, OBSCN, OR10AG1, OR1I1, OR2B11, OR2W3, OR4D11, OR4D2, OR5AP2, OR5H6, OR5W2, OSBPL5, OSGIN1, OSMR, OSR2, OVOL3, OXGR1, P2RX1, P2RY2, PALD1, PARVA, PC, PCDH17, PCDHAC1, PCNT,
PCNX1, PDE1A, PDE1B, PDGFD, PDSS2, PEAK1, PEX14, PEX26, PFAS, PGBD5, PHF3, PI4KA, PIEZO2, PIP5K1B, PKDREJ, PLA1A, PLCH2, PLEC, PLEKHH3, PLEKHM1, PLK1, PLPPR4, PLXNA2, PLXNB2, PML,
PNMA8B, PNRC1, POGLUT2, POLR2C, POMGNT1, POU5F1B, PPL, PPP1R18, PRAG1, PRDM9, PRG2, PRKDC, PROM2, PRPF6, PRRT2, PSAT1, PSG6, PSMD4, PTAR1, PTTG1IP, QSOX1, RAB20, RAG2, RANBP2, RANGAP1,
RARRES1, RBM14, RCBTB2, RCE1, REC8, RECQL5, RELN, RGMA, RHBDF2, RNF20, ROGDI, ROS1, RREB1, RRP1B, RTEL1, S1PR5, SAMD15, SAMD8, SCMH1, SCN2A, SCN5A, SCRN2, SEC14L4, SEC23IP, SERHL2,
SERPINB9, SF1, SGCB, SIAE, SIN3A, SLC23A1, SLC35A4, SLC38A8, SLC4A9, SLCO4C1, SLIT3, SLITRK3, SLX4, SMAD4, SMARCA4, SNRNP70, SNX25, SOAT2, SOST, SPACA3, SPANXD, SPIC, SPON1, SPTA1, SRRM2,
ST6GALNAC5, STAB1, STAB2, STAC3, STAMBP, STARD8, STAU2, STK36, STS, SUPT7L, SVEP1, SYNGAP1, SYNRG, TAP2, TBC1D12, TBC1D29P, TDRD12, TENT4B, TESC, TEX14, TFAM, TFIP11, TGFBR1, THADA, THUMPD3,
TJP3, TK1, TMEM109, TMEM198, TMEM44, TMPRSS2, TNK2, TNKS, TOGARAM2, TP53, TPSB2, TRIM17, TRIM47, TRPC7, TSPAN14, TSPOAP1, TSPYL4, TTC3, TTLL2, TTN, TUBD1, TULP4, UBA2, UBASH3A, UBE2Z,
UBE3A, UBR4, ULBP3, ULK1, UNC13A, UNC13C, UNC5CL, UNC79, USP36, USP8, UVRAG, VAC14, VCF2, VCL, VCPIP1, VPS53, VSIG4, VWA8, WASH3P, WDFY4, WDR27, WDR49, WDR81, WSCD1, XRN1,
XYLT2, YEATS2, ZBTB45, ZC3H6, ZFHX4, ZFP69B, ZFYVE19, ZNF12, ZNF234, ZNF236, ZNF26, ZNF280A, ZNF44, ZNF574, ZNF587, ZNF599, ZNF665, ZNF70, ZNF792, ZNF8, ZNF812P, ZRSR2P1, ZSCAN5B, ZZEF1

Gene list: PCI-4B
cell line derived from -666 (Catalogue of Somatic Mutations In Cancer)
